# ETHOSUXIMIDE

Organism: Homo sapiens
Source: Probes & Drugs

Targets (5):
- CACNA1G (calcium voltage-gated channel subunit alpha1 G): blocker; drug target
- CACNA1H (calcium voltage-gated channel subunit alpha1 H): blocker; drug target
- CACNA1I (calcium voltage-gated channel subunit alpha1 I): blocker; drug target
- NPSR1 (neuropeptide S receptor 1): biochemical pActivity 4.6
- RORC (RAR related orphan receptor C): biochemical pActivity 5.55
